# hsa-miR-518f

Organism: Homo sapiens
Source: Harmonizome dataset TargetScan Predicted Nonconserved microRNA Targets
Set type: microRNA
Association: target gene-microRNA associations predicted using nonconserved miRNA seed sequences
Measurement: association by computational motif search

Genes (49):
RPS9, ZC3H12B, MYO10, FBXO3, SLCO4C1, MDM2, FRMD6, WWP2, QKI, ZNF185, LINC02915, PRDX6, C1QTNF2, PSME3, CCDC69, C5orf15, FOXRED2, LPIN1, TOLLIP, COXFA4, OPA1, RAB19, SAMD12, YIPF4, CCN4,
PLEKHH2, PARP11, SLC25A42, CEP20, HNRNPUL1, ARHGAP23, CXADR, PDK3, ARHGEF37, RBBP8, DPH3, RNF150, LAPTM4B, CFAP410, H2AZ2, TMEM71, DAP, C5orf46, DNMT3A, PRUNE1, LTAP1, DERA, POLE3, ETV1

Link: http://www.targetscan.org/cgi-bin/targetscan/vert_70/targetscan.cgi?mirg=hsa-miR-518f
